Organism: Rattus norvegicus
Source: Rat Genome Database disease ontology annotations
Evidence codes: ISO sequence orthology

Genes annotated directly (1):
- Hint1 (histidine triad nucleotide binding protein 1): ISO from CTD; ISO from OMIM; ISO from ClinVar PMID:16199547

Disease: Gamstorp-Wohlfart syndrome
A syndrome characterized by progressive weakness and atrophy of muscles in feet, legs and hands. In some patients the syndrome also causes decreased sensitivity to touch, heat or cold, particularly in the lower arms or legs.
Identifier: DOID:0050526
Synonyms: acquired neuromyotonia; AUTOSOMAL RECESSIVE AXONAL NEUROPATHY WITH NEUROMYOTONIA; autosomal recessive neuromyotonia and axonal neuropathy; continuous muscle activity syndrome; Continuous Myokymia; continuous myokymias
Parent terms: is a muscular disease; is a syndrome
